Organism: Drosophila melanogaster
Source: Alliance of Genome Resources disease annotations
Evidence codes: IEA electronic annotation

Associated genes (1):
- CG1847 (uncharacterized protein): implicated via orthology, IEA based on AIP (Hsa)

Disease: pituitary adenoma 1
A pituitary adenoma characterized by different types of familial or sporadic pituitary adenomas that has material basis in heterozygous mutation in AIP on chromosome 11q13.2.
Identifier: DOID:0112009
Synonyms: AIP-RELATED DISORDERS; PITA1; pituitary adenoma 1, multiple types
Parent terms: is a pituitary adenoma
